# ZIC5 (Zic family zinc finger 5)

Organism: Homo sapiens
Source: ChEA3 tissue library, circulatory
Content: genes co-expressed with the factor in samples of this tissue

Co-expressed genes (300):
ZFHX3, SKOR2, POU3F3, HS3ST4, GRHL2, TFCP2L1, AC019070.1, RP11-345I18.4, GSG1L, AP004289.2, RP1-102G20.4, BNIP3P40, SP8, DUOX2, TPMTP2, AC007325.2, BNIP3P42, SSXP10, RP11-193I22.2, FOXB2, RP11-767L7.1, CXCL17, PRODH, PFKFB2, ITGB6,
CLDN18, RP11-177N22.2, SLPI, RP11-768G7.1, ESRP1, RP1, EIF4A1P8, NEBL, MTATP6P19, FCN3, KNOP1P2, RP11-460G11.2, LRRK2, AC104651.3, RP11-479F13.1, CFTR, KCNIP1, TSEN15P2, GPRIN2, CACNA2D2, UBE2D3P2, NDNF, RP11-162A12.3, SLCO4C1, HSPE1P27,
DUOX1, GHRL, RP11-27M5.1, CTD-3018O17.6, HOXC12, CYP4Z2P, RTKN2, SLC34A2, AGR2, C4BPA, MYO7B, ABCC8, WIPF2, ALOX15B, CIAO2AP1, SFTPB, AQP4, CEACAM6, RP11-115P21.1, SFTA3, RP13-213K19.1, SFTPA2, SFTPA1, SFTPC, SCEL,
SDR16C5, NKX2-1, AGR3, PAICSP7, C1orf116, DUOXA1, WIF1, ROS1, ATP13A4, PNPLA5, CAPN8, RBMY1KP, RP11-15J10.9, CPB2, NAPSA, RP11-83M16.4, CYP4A11, CAPN13, KRT18P62, CRYGFP, SFTPD, RP11-697E23.1, ADGRV1, PGC, DMBT1,
CYP4B1, MSLN, PIGR, XXBAC-B33L19.15, AGTR2, CIMIP1, CYP4Z1, SFTA2, LGI3, RP11-748L13.2, RP11-316K19.3, AC000111.4, TMEM125, PLA2G4F, OR10J4, AC009274.6, FOLR1, ENPP7P6, PLCH1, FMO5, MEMO1P4, GMCL1P2, NOSTRIN, GPR21, CYP2B7P,
SFR1P2, GAPDHP42, DBX1, PRR15L, KRT4, CTD-2542C24.3, AC231657.1, SMIM5, PEBP4, RP11-532F6.2, TEX101, BNIP3P25, AC005154.8, FEZF2, NOX5, RP11-211A18.2, CCDC141, EEF1E1-BLOC1S5, ENSAP2, THADA, MS4A15, SMIM22, LRP2BP, EPCAM, AP000949.1,
NPNT, SMG1P2, RP11-632K21.7, CDS1, DCAF4L2, RAD51AP1P1, BCAS2P3, SYNE1, NKD1, CPNE4, RP4-814D15.1, AC062022.1, ING5, CXXC4, FGG, GCNT1P3, MTRNR2L6, IGHV3-76, CHCHD2P5, RASGRF1, RP11-328C8.2, UPK3B, AC006994.1, CCNB1IP1P3, CTSH,
CRYBA1, KIF25, KDF1, MYL1, RP11-403P17.5, ACADL, CTD-2015B23.2, IGHJ1, SHANK2, DNAJC19P4, RP11-2J18.1, RP11-116K4.1, MYO5B, SIAE, REC114, CDH1, PRAMENP, OR4G3P, DGKG, ESYT3, ADCY8, TMPRSS2, CDHR5, LRP2, CGN,
MUC15, ONECUT2, ARGFX, FDPSP4, HINT3, SRMP2, DDX18P5, AGER, ARIH2, PKHD1L1, STUM, DSC3, CFAP221, CRHR2, CASZ1, AKAP13, PPARGC1B, RP11-792A8.3, CTSE, MTCO1P42, GPR17, PTGER4P3, DSC2, RAB11FIP1, OGFOD1P1,
OTULINL, RP11-472I20.6, ZNF385B, DDX19A, USP17L7, CLDN4, SYDE2, C3orf36, RP11-287F9.1, TAS2R3, RORC, BCAS3, SCN1A, LLGL2, SMG1P3, RP11-325E14.5, PLEKHG3, ITPRID1, LLPHP2, RAMP3, RP11-723O4.6, SFMBT1, AC084290.2, ESRP2, REPS2,
RP11-639F1.3, TRPS1, ARGFXP2, CHIA, RP11-203L2.3, ENOSF1, FGGY, RSU1P2, KRT17P8, GGTLC1, CA4, TACC2, MTRNR2L11, RP3-403A15.5, CTC-398G3.6, CDKL2, OR10C1, RP11-810H18.1, RP11-87N24.1, RPS24P14, VN1R71P, RDH16, MLPH, RP11-497H16.8, MCCC1,
RP11-397P13.7, UGT1A7, CACNG4, ATP1A3, IP6K3, FITM2, MACROD2, CCL28, ATP8A1, TSPAN7, SLC6A14, MYH14, MRPS30, CEP192, MGAT4EP, WDR72, AC024560.3, INSL6, SLC13A4, KLF15, OR1F2P, NLRP3P1, AGRP, ALMS1, PTPN3
